Organism: Nakaseomyces glabratus CBS 138
Source: Gene Ontology annotations
Aspect: molecular function
Evidence codes: IEA electronic annotation

Genes annotated directly (2):
- CAGL0J04576g: enables, IEA
- CAGL0G02761g: enables, IEA

GO term: 2-(3-amino-3-carboxypropyl)histidine synthase activity
Catalysis of the reaction S-adenosyl-L-methionine + L-histidine-[translation elongation factor 2] = S-methyl-5-thioadenosine + 2-[(3S)-3-amino-3-carboxypropyl]-L-histidine-[translation elongation factor 2].
Identifier: GO:0090560
Parent terms: is a transferase activity, transferring alkyl or aryl (other than methyl) groups
